# HP_CHOLANGIOCARCINOMA

Organism: Homo sapiens
Source: MSigDB 2026.2.Hs, Human Phenotype Ontology

Cholangiocarcinoma. Cholangiocarcinoma is a primary cancer originating in the biliary epithelium i.e., the cholangiocytes, of the extrahepatic and intrahepatic biliary ducts. It is extremely invasive, develops rapidly, often metastasizes, and has a very poor prognosis. They are slow growing tumors which spread longitudinally along the bile ducts with neural, perineural and subepithelial extension. [https://orcid.org/0000-0002-0736-9199, PMID:18536057, PMID:8268770]

Members (9):
APC, BMP6, DZIP1L, GPR35, HFE, MST1, PKHD1, SEMA4D, TCF4

Exact source: HP:0030153
